Gene set: PMC10235968-pnas.2220148120.sd02.xlsx-CNP Vs CTRL DEG Down-Gene Id
Species: Homo sapiens
Database: Enrichr library Rummagene signatures
Study: PMC10235968
Set type: gene sets mined from supplementary tables of open-access papers
Resource: https://rummagene.com/

Labelled down (52):
MESP1, PNLIPRP1, PGP, SRXN1, NUDT3, MSANTD3-TMEFF1, CTXN1, NPR3, LHX6, CTU1, PXMP2, GDF10, NME2P1, PDXP, NR4A3, NDST2, STK32B, EBPL, GPS2, NUDT8, A4GNT, NRTN, LRP11, CEBPB, SOX18,
IGF2, CFAP184, GPR82, ENDOG, CHCHD10, PCSK1N, CAMK2N2, MYCLP1, TAF10, PDF, EVA1B, ZNF771, ENHO, STX19, NME2, SLC22A1, MYCL, TLR1, HECW1, TGFBR3L, NPW, BATF3, KRT10, NME1-NME2, TXNDC5,
TMEFF1, GET4
